Organism: Mus musculus
Source: TFLink, small- and large-scale evidence

Targets (2):
- Csf1r (colony stimulating factor 1 receptor)
- Cd3e (CD3 antigen, epsilon polypeptide)

Transcription factor: Sla2 (Src-like-adaptor 2)
